Organism: Homo sapiens
Source: Harmonizome dataset GO Cellular Component Annotations 2023
Set type: cellular component
Association: gene-cellular component associations from curated gene annotations
Measurement: association by literature curation

Genes (13):
- NOC4L (nucleolar complex associated 4 homolog)
- RSL1D1 (ribosomal L1 domain containing 1)
- UTP20 (UTP20 small subunit processome component)
- LTB4R2 (leukotriene B4 receptor 2)
- HEATR1 (HEAT repeat containing 1)
- NOC2L (NOC2 like nucleolar associated transcriptional repressor)
- BMS1 (BMS1 ribosome biogenesis factor)
- NOP14 (NOP14 nucleolar protein)
- UTP4 (UTP4 small subunit processome component)
- TBL3 (transducin beta like 3)
- KRI1 (KRI1 homolog)
- SRFBP1 (serum response factor binding protein 1)
- RRP36 (ribosomal RNA processing 36)

Gene set: 90S preribosome
A large ribonucleoprotein complex considered to be the earliest preribosomal complex. In S. cerevisiae, it has a size of 90S and consists of the 35S pre-rRNA, early-associating ribosomal proteins most of which are part of the small ribosomal subunit, the U3 snoRNA and associated proteins. (Gene Ontology, GO_0030686)
Link: http://amigo.geneontology.org/amigo/term/GO:0030686
